# leiomyosarcoma

Organism: Xenopus laevis
Source: Alliance of Genome Resources disease annotations
Evidence codes: IEA electronic annotation

A smooth muscle cancer that can arise almost anywhere in the body, but is most common in the uterus, abdomen, or pelvis.

Associated genes (10):
- flt1.L (fms-related tyrosine kinase 1 L homeolog): marker via orthology, IEA based on FLT1 (Hsa)
- xrn2.L (5'-3' exoribonuclease 2 L homeolog): marker via orthology, IEA based on XRN2 (Hsa)
- kit.S (KIT proto-oncogene receptor tyrosine kinase S homeolog): marker via orthology, IEA based on KIT (Hsa)
- kit.L (KIT proto-oncogene receptor tyrosine kinase L homeolog): marker via orthology, IEA based on KIT (Hsa)
- med12.L (mediator complex subunit 12 L homeolog): implicated via orthology, IEA based on MED12 (Hsa)
- amhr2.L (anti-Mullerian hormone receptor type II L homeolog): marker via orthology, IEA based on AMHR2 (Hsa)
- tert.L (telomerase reverse transcriptase L homeolog): marker via orthology, IEA based on TERT (Hsa)
- flt1.S (fms-related tyrosine kinase 1 S homeolog): marker via orthology, IEA based on FLT1 (Hsa)
- amhr2.S (anti-Mullerian hormone receptor type II S homeolog): marker via orthology, IEA based on AMHR2 (Hsa)
- xrn2.S (5'-3' exoribonuclease 2 S homeolog): marker via orthology, IEA based on XRN2 (Hsa)

Identifier: DOID:1967
Synonyms: leiomyosarcomas
Parent terms: is a sarcoma; is a smooth muscle cancer
